Organism: Homo sapiens
Source: Harmonizome dataset GO Biological Process Annotations 2025
Set type: biological process
Association: gene-biological process associations from curated gene annotations
Measurement: association by literature curation

Genes (10):
RAPGEF1, RAPGEF2, MAGI2, NGF, NTF4, RAP1A, KIDINS220, NTRK1, BDNF, NTF3

Gene set: nerve growth factor signaling pathway
A series of molecular signals initiated by the binding of nerve growth factor (NGF) to a receptor on the surface of the target cell, and ending with regulation of a downstream cellular process, e.g. transcription. (Gene Ontology, GO_0038180)
Link: http://amigo.geneontology.org/amigo/term/GO:0038180
